Relations of Homo sapiens ADAMTS5 in curated interaction databases, through Pathway Commons

ADAMTS5 interacts with ACAN (HPRD) [PMID 11854269]; MMP13 (HPRD) [PMID 11032846]; PBK (IntAct/BioGRID) [PMID 32707033]; TIMP3 (IntAct) [PMID 22406378]; VIRMA (BioGRID) [PMID 29507755].